Organism: Homo sapiens
Source: Probes & Drugs

Targets (12):
- CA5A (carbonic anhydrase 5A): biochemical pActivity 6.46
- GRM5 (glutamate metabotropic receptor 5): inhibitor
- SCN10A (sodium voltage-gated channel alpha subunit 10): blocker; drug target
- SCN11A (sodium voltage-gated channel alpha subunit 11): blocker; drug target
- SCN1A (sodium voltage-gated channel alpha subunit 1): blocker; drug target
- SCN2A (sodium voltage-gated channel alpha subunit 2): blocker; drug target
- SCN3A (sodium voltage-gated channel alpha subunit 3): blocker; drug target
- SCN4A (sodium voltage-gated channel alpha subunit 4): blocker; drug target
- SCN5A (sodium voltage-gated channel alpha subunit 5): blocker; drug target
- SCN7A (sodium voltage-gated channel alpha subunit 7): blocker; drug target
- SCN8A (sodium voltage-gated channel alpha subunit 8): blocker; drug target
- SCN9A (sodium voltage-gated channel alpha subunit 9): blocker; drug target

Compound: RUFINAMIDE
